Set: hsa-miR-3129-5p
Species: Homo sapiens
Database: Harmonizome dataset TargetScan Predicted Conserved microRNA Targets
Link: http://www.targetscan.org/cgi-bin/targetscan/vert_70/targetscan.cgi?mirg=hsa-miR-3129-5p
Set type: microRNA
Association: target gene-microRNA associations predicted using conserved miRNA seed sequences
Measurement: association by computational motif search

Genes (399):
BCAR3, PAWR, LRP2, CAPRIN1, ESRP1, SCD, ITPK1, CD2AP, UQCRB, COL12A1, G3BP2, RNGTT, PON2, CDK7, SERPINE2, GRK3, NLK, KTN1, SLC24A2, LPAR4, ANKRD44, FUBP1, TUBGCP3, CEP85L, FGF7,
CELSR2, ALX4, SEC16B, ACOX1, CXCL11, CBLB, C9orf40, AK4, DEPDC1B, RNF14, TMSB4X, ADAMTS3, RALGPS2, KLHL3, DPF3, MDGA2, CXADR, WDR47, HACE1, SLC49A4, CBLL1, NID2, NEDD4, NAA25, MAP3K5,
TMSB4XP8, HHIPL1, RAPH1, MMAB, MARS2, RBM47, ARHGEF3, MYSM1, NECTIN2, ACVR2B, KDM6A, ARL15, TFAM, MTOR, SBNO1, EMC1, ETNK1, DIO2, RAP2A, KATNBL1, COL4A5, PAK4, SLC33A1, STX11, IFFO2,
ABCA13, TAB2, RB1, CHKA, SUMO3, ADAMTSL3, PSD2, MED12L, GNA12, PTPRU, ARMC8, SLC39A10, SEMA3A, CNIH2, SOWAHC, RABGAP1, CXCL12, LLGL2, CSRP2, TGIF2, PNRC1, NET1, TANC1, IKZF4, CD151,
ZNF217, MECP2, TMEM62, EPB41L5, DDHD1, PLAG1, DPY19L3, TPPP, PPP2R5E, CLCC1, EBF1, CITED2, ST6GAL2, PPP2R2A, GNPTAB, SH3GLB1, SYNJ1, YAP1, MAPRE1, ATAD1, SLC20A2, CHAD, PDE4B, PPP1R9A, ITGB8,
PLCB1, KIAA0319L, CABLES1, RNF216, APLP2, HNF1B, DDIT4, ADD3, YWHAE, MEIS2, DCBLD2, FXR1, NOVA1, CDK17, ZBTB18, SCAI, TXLNG, COL19A1, ITGA3, CMIP, SSX3, SSX1, CNOT7, C1orf21, ZHX1,
HNMT, KCTD16, FOXP1, ATP6V1A, SCUBE3, IREB2, COPS2, CISD2, C6orf62, ACVR2A, EFCAB14, ERBB4, NACC1, EML4, DNAAF9, TACC2, ENOX2, ADRB1, SSX4B, LRRC1, SSX4, FAM199X, SDC2, CFL2, PDE8A,
SMARCC2, PDGFRA, DNMT3A, CPEB4, SYPL1, ZEB1, SINHCAF, FAM180A, FN1, UNC45A, MBNL1, TULP4, EHD3, RPAP3, GPBP1L1, SGK3, C8orf44-SGK3, QKI, PLEKHH1, FAM76B, FOS, RORB, EDEM3, FBXW11, BEND7,
MPP7, KCMF1, CREBRF, CHP1, DLX2, SNN, UXS1, AEBP2, SIK2, UCK2, MAP3K4, CCDC85C, SAMD12, MVB12B, VAMP3, ABHD4, CHMP5, RUNX1, FBXO28, CCDC88A, WAPL, ZHX2, CELF1, GALNT7, ACVR1C,
CC2D1B, PTPRF, ABCA1, PALD1, CDC42, LIN28B, GOLIM4, ATP1B4, PCMTD1, EPAS1, MAGT1, STIM2, IPPK, TSPAN3, SCAF11, DTNA, TIA1, FOXQ1, ADCY1, ANKRD17, CD44, LCORL, TMEM178A, MKRN1, LCOR,
GAN, ARID4B, NACC2, UBE2W, FGF2, RCOR1, WNK1, GFPT2, SLC38A1, LMO3, TNFRSF11B, NDST3, TACC1, PDS5A, PTPRG, GGNBP2, CALD1, THRB, PTPN3, PTPRJ, TRA2B, PTPRE, SP1, MCFD2, CELF2,
CALU, ST8SIA4, IQGAP2, SLC7A1, SMOC1, FLRT3, EGR1, PCGF5, CRIM1, KCNH8, HAPLN1, PATZ1, DUSP5, TBC1D4, ZBTB43, NDRG1, CNR1, KCNJ10, ADARB1, AREL1, SPTLC2, OXSR1, KLF12, KDM5A, MLLT6,
LRRC8D, BRWD3, PRKCE, DSTYK, C6orf120, RABEP1, FAM53B, PAQR3, ITGA6, TAB3, ZNF740, CPD, ARHGAP20, PGRMC2, ARHGEF12, FKBP6, NAP1L1, LEPROTL1, SLC7A11, UBE2H, HIC2, ZNF710, MON2, TEAD1, DCLK1,
STRIP2, TMEM33, USP9X, UNKL, LZTS3, NUFIP2, MYO10, ARHGEF2, FAM133A, KDM4B, CBFA2T3, ANKRD52, PDE7A, PEX13, MMP24, PXN, PHF6, RHOG, RREB1, ZBTB4, NRF1, VGLL4, PDE7B, TMED5, WSB2,
LOX, TMEM200B, PIK3R1, RPS6KA6, KLF13, FAT3, DDX39B, SETD6, STC2, TAOK1, TSPAN14, BAZ2A, KPNA6, NR3C1, GPR85, SUZ12, USP37, INO80D, FUT9, PTAR1, VANGL1, FGL2, CDK5R1, STK11, CAV2,
POU2F1, IGF1, SP6, SLC23A2, TMEM170B, CREBZF, CA5B, MAP3K2, NFIA, ATXN7L1, PRDM16, SECISBP2L, REPS2, GREM1, SOCS7, RORA, DCP2, SLC4A7, RFX7, ANKRD13C, ATAD2B, SH3PXD2A, CUX1, ABL2
